pulmonary vein morphogenesis
Bos taurus, Gene Ontology annotations

The process in which the anatomical structure of the pulmonary venous blood vessels are generated and organized. Pulmonary veins are blood vessels that transport blood from the lungs to the heart.

Identifier: GO:0060577
Parent terms: is a venous blood vessel morphogenesis
Aspect: biological process
Evidence codes: IEA electronic annotation

Genes annotated directly (1):
- TBX20 (T-box transcription factor 20): involved in, IEA
